Anti-acetylcholine receptor antibody positivity
Homo sapiens, Human Phenotype Ontology gene annotations

The presence of autoantibodies (immunoglobulins) in the blood circulation that react against acetylcholine receptor.

Identifier: HP:6001064
Parent terms: is a Autoimmune antibody positivity
Child terms with annotated genes: Anti-neuromuscular Junction acetylcholine receptor antibody positivity (2)

Genes in whose patients this phenotype was looked for and not seen (1):
- PTCRA (pre T cell antigen receptor alpha): immunodeficiency 126, susceptibility to (OMIM:620931, 0/1)

Further genes annotated to more specific terms (2):
PLEC, SCN4A
